Organism: Xenopus tropicalis
Source: Alliance of Genome Resources disease annotations
Evidence codes: IEA electronic annotation

Associated genes (89):
- ace (angiotensin I converting enzyme): implicated via orthology, IEA based on ACE (Hsa)
- adipoq (adiponectin, C1Q and collagen domain containing): marker via orthology, IEA based on ADIPOQ (Hsa)
- alox5 (arachidonate 5-lipoxygenase): marker via orthology, IEA based on ALOX5 (Hsa)
- alox5ap (arachidonate 5-lipoxygenase activating protein): marker via orthology, IEA based on ALOX5AP (Hsa)
- apoa4 (apolipoprotein A4): marker via orthology, IEA based on APOA4 (Hsa)
- bcl2 (B-cell CLL/lymphoma 2): marker via orthology, IEA based on Bcl2 (Rno)
- bdnf (brain-derived neurotrophic factor): marker via orthology, IEA based on BDNF (Hsa)
- cat (catalase, gene 1): marker via orthology, IEA based on CAT (Hsa)
- cat.2 (catalase, gene 2): marker via orthology, IEA based on CAT (Hsa)
- cat.3 (catalase, gene 3): marker via orthology, IEA based on CAT (Hsa)
- ccl5 (chemokine (C-C motif) ligand 5): marker via orthology, IEA based on CCL5 (Hsa)
- ccr2 (chemokine (C-C motif) receptor 2): marker via orthology, IEA based on CCR2 (Hsa), CCR5 (Hsa)
- cd40 (CD40 molecule, TNF receptor superfamily member 5): marker via orthology, IEA based on CD40 (Hsa)
- cd40lg (CD40 ligand (TNF superfamily, member 5, hyper-IgM syndrome)): marker via orthology, IEA based on CD40LG (Hsa)
- cd86 (T-lymphocyte activation antigen CD86): marker via orthology, IEA based on CD86 (Hsa)
- clec16a (C-type lectin domain family 16 member A): implicated via orthology, IEA based on CLEC16A (Hsa)
- crlf2 (cytokine receptor like factor 2): implicated via orthology, IEA based on CRLF2 (Hsa)
- ctla4 (cytotoxic T-lymphocyte associated protein 4): implicated via orthology, IEA based on CTLA4 (Hsa)
- ctsg (cathepsin G): marker via orthology, IEA based on CMA1 (Hsa)
- cxcr2 (C-X-C motif chemokine receptor 2): marker via orthology, IEA based on CXCR1 (Hsa), CXCR2 (Hsa)
- dnah5 (dynein axonemal heavy chain 5): implicated via orthology, IEA based on DNAH5 (Hsa)
- egr1 (early growth response 1): implicated via orthology, IEA based on EGR1 (Hsa)
- emsy (EMSY, BRCA2-interacting transcriptional repressor): implicated via orthology, IEA based on EMSY (Hsa)
- ercc1 (excision repair cross-complementation group 1): implicated via orthology, IEA based on ERCC1 (Hsa)
- f2 (coagulation factor II, thrombin): marker via orthology, IEA based on F2 (Hsa)
- f2rl1 (F2R like trypsin receptor 1): marker via orthology, IEA based on F2RL1 (Hsa)
- fga (fibrinogen alpha chain): implicated via orthology, IEA based on FGA (Hsa)
- glcci1 (glucocorticoid induced 1): implicated via orthology, IEA based on GLCCI1 (Hsa)
- gsto2 (glutathione S-transferase omega 2): marker via orthology, IEA based on GSTO1 (Hsa)
- hmox1 (heme oxygenase 1): marker via orthology, IEA based on HMOX1 (Hsa)
- ifng (interferon gamma): implicated via orthology, IEA based on Ifng (Rno) | marker via orthology, IEA based on IFNG (Hsa)
- il10 (interleukin 10): marker via orthology, IEA based on IL10 (Hsa)
- il12rb1 (interleukin 12 receptor subunit beta 1): implicated via orthology, IEA based on IL12RB1 (Hsa)
- il13ra2 (interleukin 13 receptor subunit alpha 2): marker via orthology, IEA based on IL13RA2 (Hsa)
- il18 (interleukin 18 gene 1): implicated via orthology, IEA based on IL18 (Hsa)
- il1b (interleukin 1 beta): marker via orthology, IEA based on IL1B (Hsa)
- il1r1 (interleukin 1 receptor type 1 gene 1): implicated via orthology, IEA based on IL1R1 (Hsa)
- irak4 (interleukin 1 receptor associated kinase 4): implicated via orthology, IEA based on IRAK4 (Hsa)
- itgb2 (integrin subunit beta 2): marker via orthology, IEA based on Itgb2 (Rno)
- kdr (kinase insert domain receptor): marker via orthology, IEA based on KDR (Hsa)
- LOC100485927 (toll-like receptor 2 type-2): implicated via orthology, IEA based on TLR2 (Hsa) | marker via orthology, IEA based on TLR2 (Hsa)
- LOC100490385 (glutathione S-transferase P 1): implicated via orthology, IEA based on GSTP1 (Hsa)
- LOC100494743 (intercellular adhesion molecule 5): marker via orthology, IEA based on ICAM1 (Hsa)
- LOC100494903 (intercellular adhesion molecule 5): marker via orthology, IEA based on ICAM1 (Hsa)
- LOC100495962 (toll-like receptor 8): implicated via orthology, IEA based on TLR8 (Hsa)
- LOC100496615 (sialic acid-binding lectin): marker via orthology, IEA based on Rnase3 (Rno)
- LOC100496716 (interleukin-18): implicated via orthology, IEA based on IL18 (Hsa)
- LOC101730710 (glutathione S-transferase P 1): implicated via orthology, IEA based on GSTP1 (Hsa)
- LOC105946938 (interleukin-1 beta-like): marker via orthology, IEA based on IL1B (Hsa)
- LOC108647333 (mucin-2-like): marker via orthology, IEA based on Muc5ac (Rno)
- LOC116406858 (high affinity immunoglobulin gamma Fc receptor I-like): implicated via orthology, IEA based on FCGR3A (Hsa)
- LOC116406860 (Fc receptor-like protein 3): implicated via orthology, IEA based on FCGR3A (Hsa)
- lpp (LIM domain containing preferred translocation partner in lipoma): implicated via orthology, IEA based on LPP (Hsa)
- ltc4s (leukotriene C4 synthase, gene 1): implicated via orthology, IEA based on LTC4S (Hsa)
- ltc4s.2 (leukotriene C4 synthase, gene 2): implicated via orthology, IEA based on LTC4S (Hsa)
- mhc1-uaa (major histocompatibility complex, class I, UA alpha chain): marker via orthology, IEA based on HLA-G (Hsa)
- mhc1-uca (major histocompatibility complex, class 1, UC alpha chain): marker via orthology, IEA based on HLA-G (Hsa)
- mhc2-dab (major histocompatibility complex, class II, DA beta): implicated via orthology, IEA based on HLA-DQB1 (Hsa)
- mmp2 (matrix metallopeptidase 2): marker via orthology, IEA based on MMP2 (Hsa)
- mmp9.2 (matrix metallopeptidase 9 gene 2): marker via orthology, IEA based on MMP9 (Hsa)
- muc1 (mucin 1, cell surface associated): implicated via orthology, IEA based on Muc1 (Rno) | marker via orthology, IEA based on MUC1 (Hsa), Muc1 (Rno)
- muc5ac (mucin 5AC, oligomeric mucus/gel-forming): marker via orthology, IEA based on Muc5ac (Rno)
- nod1 (nucleotide binding oligomerization domain containing 1): marker via orthology, IEA based on NOD1 (Hsa) | implicated via orthology, IEA based on NOD1 (Hsa)
- nos2 (nitric oxide synthase 2): marker via orthology, IEA based on NOS2 (Hsa)
- nos3 (nitric oxide synthase 3): implicated via orthology, IEA based on NOS3 (Hsa)
- npsr1 (neuropeptide S receptor 1): implicated via orthology, IEA based on NPSR1 (Hsa)
- nr3c1 (nuclear receptor subfamily 3 group C member 1): marker via orthology, IEA based on NR3C1 (Hsa)
- pon2 (paraoxonase 2): marker via orthology, IEA based on PON1 (Hsa)
- pparg (peroxisome proliferator activated receptor gamma): marker via orthology, IEA based on PPARG (Hsa)
- prkg1 (protein kinase cGMP-dependent 1): marker via orthology, IEA based on Prkg1 (Rno)
- ptgs1 (prostaglandin-endoperoxide synthase 1): marker via orthology, IEA based on PTGS1 (Hsa)
- rnase4 (ribonuclease A family member 4): marker via orthology, IEA based on Rnase3 (Rno)
- rora (RAR related orphan receptor A): implicated via orthology, IEA based on RORA (Hsa)
- tacr1 (tachykinin receptor 1): marker via orthology, IEA based on Tacr1 (Rno)
- tbxa2r (thromboxane A2 receptor): implicated via orthology, IEA based on TBXA2R (Hsa)
- tgfb1 (transforming growth factor beta 1): marker via orthology, IEA based on Tgfb1 (Rno)
- tlr2 (toll like receptor 2): implicated via orthology, IEA based on TLR2 (Hsa) | marker via orthology, IEA based on TLR2 (Hsa)
- tlr3 (toll like receptor 3): marker via orthology, IEA based on TLR3 (Hsa)
- tlr7 (toll like receptor 7): implicated via orthology, IEA based on TLR7 (Hsa)
- tlr8 (toll like receptor 8): implicated via orthology, IEA based on TLR8 (Hsa)
- tlr9 (toll like receptor 9): marker via orthology, IEA based on TLR9 (Hsa)
- tnc (tenascin C): implicated via orthology, IEA based on TNC (Hsa)
- tns1 (tensin 1): implicated via orthology, IEA based on TNS1 (Hsa)
- vegfa (vascular endothelial growth factor A): marker via orthology, IEA based on VEGFA (Hsa)
- vegfb (vascular endothelial growth factor B): marker via orthology, IEA based on VEGFA (Hsa)
- wdr36 (WD repeat domain 36): implicated via orthology, IEA based on WDR36 (Hsa)
- XB5763442 (provisional ortholog of chitinase acidic): marker via orthology, IEA based on CHIA (Hsa)
- XB5802829 (amphinase-4-like): marker via orthology, IEA based on Rnase3 (Rno)
- xpc (xeroderma pigmentosum, complementation group C): implicated via orthology, IEA based on XPC (Hsa)

Disease: allergic rhinitis
A rhinitis that is an allergic inflammation and irritation of the nasal airways involving sneezing, runny nose, nasal congestion, itching and tearing of the eyes caused by exposure to an allergen such as pollen, dust, mold, animal dander and droppings of cockroaches or house dust mites.
Identifier: DOID:4481
Synonyms: allergic rhinitides; ALRH; atopic rhinitis; non-seasonal allergic rhinitis; perenial allergic rhinitis; pollenosis
Parent terms: is a respiratory allergy; is a rhinitis
